GO term: branched-chain amino acid catabolic process
Species: Rattus norvegicus
Database: Gene Ontology annotations
Description: The chemical reactions and pathways resulting in the breakdown of amino acids containing a branched carbon skeleton, comprising isoleucine, leucine and valine.
Identifier: GO:0009083
Synonyms: branched chain family amino acid breakdown; branched chain family amino acid catabolic process; branched chain family amino acid catabolism; branched chain family amino acid degradation
Parent terms: is a amino acid catabolic process; is a branched-chain amino acid metabolic process; is a carboxylic acid catabolic process
Child terms with annotated genes: L-isoleucine catabolic process (9); L-leucine catabolic process (12); L-valine catabolic process (11); branched-chain alpha-keto acid decarboxylation to branched-chain acyl-CoA (4)
Aspect: biological process
Evidence codes: IBA biological aspect of ancestor; IDA direct assay; IEA electronic annotation; ISO sequence orthology; ISS sequence or structural similarity; TAS traceable author statement

Genes annotated directly (12):
- Bcat2 (branched chain amino acid transaminase 2): acts upstream of or within, ISO | involved in, IDA PMID:11733007; ISO
- Ppm1k (protein phosphatase, Mg2+/Mn2+ dependent, 1K): involved in, ISO
- Pc (pyruvate carboxylase): involved in, IDA PMID:19858196
- Bckdhb (branched chain keto acid dehydrogenase E1 subunit beta): involved in, ISS; IBA; ISO
- Dbt (dihydrolipoamide branched chain transacylase E2): involved in, IDA PMID:19858196; IEA; ISO
- Bckdk (branched chain ketoacid dehydrogenase kinase): involved in, TAS PMID:11562470; IDA PMID:1377677; IDA PMID:19858196
- Bckdha (branched chain keto acid dehydrogenase E1 subunit alpha): involved in, IDA PMID:19858196; ISS; IBA; IEA; 1 more
- Dld (dihydrolipoamide dehydrogenase): involved in, IDA PMID:19858196; ISO
- Bcat1 (branched chain amino acid transaminase 1): acts upstream of or within, ISO
- Ivd (isovaleryl-CoA dehydrogenase): involved in, ISO
- Glud1 (glutamate dehydrogenase 1): involved in, IDA PMID:19858196
- Slc25a44 (solute carrier family 25, member 44): involved in, IEA; ISO

Further genes annotated to more specific terms (13):
- Mccc1 (methylcrotonyl-CoA carboxylase subunit 1)
- Auh (AU RNA binding methylglutaconyl-CoA hydratase)
- Aldh6a1 (aldehyde dehydrogenase 6 family, member A1)
- Acadsb (acyl-CoA dehydrogenase, short/branched chain)
- Hsd17b10 (hydroxysteroid (17-beta) dehydrogenase 10)
- Echs1 (enoyl-CoA hydratase, short chain 1)
- Acad8 (acyl-CoA dehydrogenase family, member 8)
- Hmgcll1 (3-hydroxy-3-methylglutaryl-CoA lyase like 1)
- Acat1 (acetyl-CoA acetyltransferase 1)
- Hmgcl (3-hydroxy-3-methylglutaryl-CoA lyase)
- Hibadh (3-hydroxyisobutyrate dehydrogenase)
- Mccc2 (methylcrotonyl-CoA carboxylase subunit 2)
- Hibch (3-hydroxyisobutyryl-CoA hydrolase)
